Organism: Homo sapiens
Source: miEAA, GO Annotations indirect mature

microRNAs (1):
- hsa-miR-34a-5p

microRNA set: positive regulation of synapse pruning (GO:1905808)
